Organism: Homo sapiens
Source: GenCC gene-disease validity submissions

Genes (1):
- AP3B2 (adaptor related protein complex 3 subunit beta 2): strong (autosomal recessive, Labcorp Genetics (formerly Invitae)) PMID:27431290 PMID:27889060; strong (autosomal recessive, G2P) PMID:27889060; strong (autosomal recessive, PanelApp Australia) PMID:27431290 PMID:27866705

Disease: developmental and epileptic encephalopathy, 48
Identifier: MONDO:0015000
